# SNU46

Organism: Homo sapiens
Source: Harmonizome dataset CCLE Cell Line Gene CNV Profiles
Set type: cell line
Association: gene-cell line associations by copy number variation of gene across cell lines
Measurement: copy number variation by microarray

cell line derived from upper_aerodigestive_tract (Cancer Cell Line Encyclopedia)

High copy number (417):
LRRC25, SSBP4, ISYNA1, GDF15, MIR3189, PGPEP1, CRTC1, CRLF1, FKBP8, TMEM59L, REX1BD, COMP, KLHL26, ALDH1A1, KXD1, UBA52, SLIT2-IT1, MIR218-1, POM121L4P, TMEM191A, PI4KA, ELL, ZNF714, ZNF738, ZNF708,
ZNF85, ZNF493, ZNF430, ZNF626, FLJ20518, KIZ, NKX2-4, ANXA1, XRN2, ZNF431, TPST1, NKX2-2, METTL6, MIR4270, COLQ, SH3BP5-AS1, HACL1, NR2C2, COL6A4P1, EAF1, CAPN7, RBSN, FGD5-AS1, MRPS25, SH3BP5,
MIR563, ANKRD28, PAX1, TAS2R46, LINC01432, SLIT2, LINC00664, OR4F21, CCDC174, FGD5, SLC6A6, XPC, TMEM43, CHCHD4, LSM3, BTD, PHF21B, THBD, SSTR4, CD93, LOC284788, FOXA2, LINC00261, GRIP2, BRK1,
LHFPL4, HRH1, MIR885, SEC13, GHRLOS, GHRL, LINC00606, LINC00852, FANCD2OS, EMC3, LOC401052, CIDECP1, FANCD2, BRPF1, CAMK1, OGG1, ARPC4, TADA3, MTMR14, IRAK2, FAM194C, CRELD1, PRRT3-AS1, PRRT3, CIDEC,
JAGN1, IL17RE, ARPC4-TTLL3, RPUSD3, TTLL3, IL17RC, SLC6A11, CPNE9, OR2T29, KLHL22, ZNF74, SCARF2, MED15, OR2T34, RAD18, THUMPD3-AS1, THUMPD3, SETD5, SRGAP3, SLC6A1-AS1, FGD5P1, VGLL4, TPRXL, TATDN2, SSUH2,
LINC00312, CAV3, OXTR, VHL, TAMM41, SLC6A1, WNT7A, ATP2B2, HDAC11, NUP210, ATG7, ZNF98, OR2T27, GOLGA2P9, FBLN2, OR14I1, RPL23AP53, TIMP4, MKRN2OS, SYN2, TSEN2, MKRN2, PPARG, ZNF729, TMEM40,
SNORA7A, RPL32, CAND2, IQSEC1, COMMD8, ZNF492, GABRA4, COX7B2, ZNF429, LINC00620, ZNF692, ZNF672, MIR3124, SH3BP5L, PGBD2, ZNF676, LMCD1, LOC641367, ZNF100, ZNF43, ZNF208, LYPD8, ZBTB18, DESI2, ATP10D,
ADSS2, SLC10A4, ZAR1, SMIM20, SLAIN2, LMCD1-AS1, UBE2D1, TFAM, CISD1, KIR3DL3, IPMK, MIR4275, TBC1D19, STIM2, PHOX2B, PROS1, CNGA1, NIPAL1, TXK, P2RX6P, SLC7A4, P2RX6, LRRC74B, CCKAR, RBPJ,
SEL1L3, PDS5A, NCOA6, DTHD1, SPMIP3, LRRC74BNL, THAP7, LZTR1, THAP7-AS1, AIFM3, ANAPC4, CATSPERE, LOC401127, GABRB1, SMIM14, UGDH, UGDH-AS1, ARAP2, LOC339529, NFXL1, CORIN, LIAS, RPL9, PTTG2, ZCCHC4,
DRC8, SHISA3, OCIAD1, SLC34A2, VPREB1, PACRGL, GABRG1, OCIAD2, HNRNPU, COX20, ZNF669, LINC02897, ZNF670, TMEM156, OR2T5, MIR574, KLHL5, FAM114A1, LIMCH1, KIF26B, PGCKA1, CRKL, POM121L8P, BCRP2, OR2L1P,
OR2L5, OR2AK2, LOC344967, WDR19, PGM2, RELL1, KLB, RFC1, TBC1D1, BEND4, GABRA2, GRXCR1, DCAF4L1, SLC30A9, BMS1P20, TMEM33, ZNF496, VN1R5, NLRP3, OR2B11, OR2W5, OR2C3, GCSAML-AS1, OR2G3, OR2G2,
GCSAML, MIR3916, KLF3-AS1, UBE2K, KLF3, TLR6, TLR1, TLR10, OR2L3, OR2L2, OR2T4, OR2M1P, OR2M7, OR2T33, OR2T12, OR14C36, OR2M4, OR2M3, OR2M2, OR2M5, UCHL1, SNAP29, SERPIND1, OR14A16, OR11L1,
OR2W3, OR1C1, TRIM58, CWH43, OR13G1, OR6F1, ZNF257, MIR4802, MIR4801, LINC01341, NWD2, ATP8A1, TOP3B, LOC255654, ZNF695, CHRNA9, ZNF124, RHOH, N4BP2, OR2T6, FRYL, OR2G6, NSUN7, ZNF670-ZNF695, OR2L8,
OR2T8, OR2T1, SCCPDH, GNPDA2, GUF1, RBM47, YIPF7, OR2T3, TFB2M, HCRTR2, GFRAL, AHCTF1, PPM1F, PCDH7, SMCR5, RPS16P5, CNST, LINC00693, APBB2, OR2L13, MIR5685, ELOVL5, AKT3, MIR33B, SREBF1,
MLIP-IT1, SACK1B, PEMT, GSTA4, GSTA3, CILK1, FBXO9, GSTA7P, TOM1L2, RBMS3, MIEF2, SMCR8, SHMT1, YPEL1, KLHL31, CCDC116, SDF2L1, PPIL2, YDJC, MIR130B, MIR301B, HIC2, GSTA5, GCM1, GSTA1,
MAPK1, FLII, ATPAF2, GID4, ALKBH5, LLGL1, MYO15A, DRG2, EFHC1, PAQR8, LOC730101, TRAM2, TMEM14A, TOP3A, PLD6, KCTD8, COPS3, OR2T11, LRRC1, OR2T35, TINAG, DRC3, RAI1, IL17A, MIR133B,
MIR206, IL17F, MCM3, RASD1, GCLC, FLCN, MED9, NT5M, TNFRSF13B, MPRIP, UBE2L3, EVPLL, TMEM191C, USP20, OR2T10, OR2T2, SMYD3

Low copy number (682):
VPS13C, FILIP1L, CMSS1, H1-10-AS1, H1-10, LOC284412, ZBTB32, COX6B1, ETV2, UPK1A-AS1, UPK1A, KRTDAP, DMKN, SBSN, TMEM147, LOC100506469, GAPDHS, ATP4A, FFAR2, RBM42, HAUS5, ARHGAP33, PRODH2, HSPB6, PROSER3,
LIN37, U2AF1L4, IGFLR1, PSENEN, HAMP, USF2, LSR, FAM187B, FXYD3, HPN, ZNF792, GRAMD1A, LGI4, FXYD7, FXYD1, SCN1B, HPN-AS1, SCGB1B2P, SCGB2B2, WTIP, KCNIP4, ATOH1, ACP7, ZNF571, ZNF573,
ZNF571-AS1, ZNF540, LOC644554, ZNF607, FBXO27, ZNF781, WDR87, ZFP30, PSMD8, FBXO17, MRPS12, SARS2, TSLIG3C, SPRED3, GGN, RASGRP4, SIRT2, ECH1, RINL, LGALS4, HNRNPL, CCER2, NFKBIB, KCNK6, YIF1B,
C19orf33, CATSPERG, SPINT2, PPP1R14A, DPF1, SLC7A13, SHF, PTGR1, CTNNB1, ZNF483, ZNF383, IFNL2, IFNL1, ZNF569, ZNF875, ZNF527, LRFN3, POLR2I, WDR62, LOC100128682, TBCB, NPHS1, TYROBP, HCST, COX7A1,
KMT2B, ZNF565, ZNF146, PDIA4, LOC400685, ZNF599, ZNF181, PDCD2L, ZNF302, FXYD5, UBA2, KCTD15, GPI, GARRE1, APOE, TOMM40, NECTIN2, ZNF850, ZNF790, SLC7A10, LRP3, GPATCH1, FAAP24, RHPN2, PSMC4,
ZNF546, GMFG, LRFN1, ZFP36, MIR4530, MED29, PAF1, TIMM50, PLEKHG2, SUPT5H, ZNF780A, RPS16, DLL3, LGALS14, ZNF780B, LGALS16, SAMD4B, LOC100129935, SELENOV, EID2, EID2B, LGALS17A, CLC, DYRK1B, LGALS13,
LEUTX, SCGB2B3P, IFNL3, NCCRP1, ZNF570, SYCN, ZNF793, CAPN12, LGALS7B, EIF3K, RIMBP2, CEBPA, CEBPA-DT, THAP8, CLIP3, ALKBH6, SDHAF1, CEBPG, NFKBID, APLP1, KIRREL2, CAPNS1, MIR5196, LINC00904, ZNF30,
DKFZP434J0226, IGFL2, ZNF284, ZNF225, LOC100379224, ZNF224, ZNF234, LSM14A, BCL3, IGSF23, CBLC, APOC1, CLASRP, APOC4-APOC2, GEMIN7, APOC4, PPP1R37, TRAPPC6A, ZNF296, APOC1P1, RELB, CEACAM19, CEACAM16, MIR4531, BCAM,
APOC2, CLPTM1, BLOC1S3, NUDT19, TDRD12, RGS9BP, SLC7A9, LGALS7, LOC644189, ZNF529, ZNF382, ZNF260, ZNF790-AS1, ZNF567, LINC00662, PDCD5, LOC100505835, LINC00906, LOC400684, ZNF507, DPY19L3, FBL, MIR641, TTC9B, CCNP,
MAP3K10, FFAR1, PAK4, MAP4K1, ACTN4, FANK1, PDHA2, MEIS3, AGAP1, ZNF585B, ZNF585A, SYNE4, ZNF235, ZNF112, CD22, ZNF227, ZNF233, IGFL3, IGFL4, IGFL1, FKRP, MIR320E, STRN4, TMEM160, ZC3H4,
SLC1A5, SAE1, ZNF221, ZNF222, ZNF155, CHST8, ZNF230, ZNF226, LINC00707, PVR, ZNF180, NKPD1, ZNF229, LOC728752, ZNF566, ZNF345, KCNJ14, CYTH2, PLD3, PRX, HIPK4, SERTAD1, SERTAD3, CGNL1, LINC03103,
ZNF45, ZNF223, SNORA65, RPL12, ZNF79, SNAR-E, AP2S1, NTN5, CA11, DBP, RPL18, SPHK2, AKT2, LMTK3, RYR1, INAFM1, ZNF285, NAPA-AS1, BMPR1B, KPTN, NAPA, SLC8A2, SMARCAD1, SELENOW, TPRX1,
UBXN6, ZNF420, NOP53, SNORD23, EMP3, TMEM143, ODAD1, ZNF114, CARD8-AS1, ZNF541, DMWD, RSPH6A, DMPK, SIX5, LOC388553, SYMPK, NANOS2, NOVA2, FOXA3, IRF2BP1, MYPOP, PGLYRP1, CCDC61, MIR769, PNMA8B,
PNMA8A, MIR3191, MIR3190, BBC3, NPAS1, DACT3, PTGIR, DACT3-AS1, GNG8, ARHGAP35, PRKD2, CEACAM22P, CABP5, PLA2G4C, ZNF461, ZNF829, KDELR1, SYNGR4, BLVRB, C19orf47, TSHZ3, LOC100505715, LRSAM1, SACK1E, SPACA4,
SHKBP1, MAG, CCDC9, LINC01558, ACTMAP, C5AR2, C5AR1, EHD2, PEPD, BICRA, ZNF536, PPP5D1P, CCDC8, LTBP4, SRRM5, ZNF428, ZNF576, CADM4, ANKRD27, CRX, ELSPBP1, ZNF404, ZNF568, URI1, ZNF804B,
SULT2B1, PPP5C, NUMBL, ITPKC, COQ8B, PDLIM5, CARD8, IRGQ, PINLYP, ZNF575, ETHE1, LYPD3, PHLDB3, SMG9, KCNN4, PLAUR, IRGC, CEACAM20, SULT2A1, ZNF283, LYPD5, BSPH1, ZFP82, SNAR-C4, SNAR-C3,
SPTBN4, CEP89, CHN2, NRCAM, CEACAM8, PSG8, PSG3, DHX34, HIF3A, NIBAN2, GRWD1, CEACAM1, GMDS, CALM3, TEX101, PRG1, GRIN2D, LINC00689, ZNF526, ERF, GSK3A, CXCL17, ESYT2, CNTN4, XRCC1,
DYNC2I1, NFS1, ROMO1, DEDD2, MIR4323, LOC100505622, HPGDS, DCC, RBM39, CD177, C20orf173, RBM12, TMEM145, LIPE, CNFN, POU2F2, WDR88, SPAG4, CPNE1, ERGIC3, CEP250, GDF5, SACK1C, NORAD, PAFAH1B3,
PRR19, CIC, LRP5L, ANKRD20A12P, PPIAL4G, RUMY4, MMP24, LIG1, EIF6, SCAND1, GNG7, MEGF8, HMGCLL1, NCAPG2, FMN2, UQCC1, PHF20, PROCR, EDEM2, TRPC4AP, HMGB3P1, ACSS2, MYH7B, GSS, MIR499A,
MIR499B, CNBD2, THSD4, MARCHF1, AAR2, FUT2BP, EPB41L1, FCGBP, SNAR-A13, SNAR-A12, SNAR-A1, SNAR-A2, SNAR-C5, SNAR-C1, SNAR-C2, PARGP1, LINC00842, RORA, NPY4R, FER1L4, MSMB, AGAP7P, ADAM12, SDHAP1, RIMS2,
MYL9, PARG, RAB5IF, TGIF2, TGIF2-RAB5IF, SLA2, OGDHL, C10orf53, DSN1, VIPR2, CCNE1, ZNF281, NDRG3, DDX59, DLGAP4, MAPK8, ZBED6, ASCL5, LRRC18, RPL13AP5, MIR4294, ADORA1, CYB5R1, DRGX, SLC18A3,
PGBD3, BTG2, BTG2-DT, C10orf71, RABIF, ADIPOR1, TMEM183A, SNORA77, LAX1, LINC00260, CHI3L1, CHIT1, KLHL12, ZC3H11A, FMOD, OPTC, PRELP, FAM170B, TMEM273, VSTM4, PCAT6, MGAT4EP, CCNQP1, CFHR2, KIF14,
LINC00628, SNRPE, KIF21B, CACNA1S, INAVA, TMEM9, GPR25, ERCC6, MYOG, LOC148709, ATP2B4, CAMSAP2, MIR181A1, MIR181B1, FAM170B-AS1, KDM5B, ZBTB41, ASPM, IGFN1, LOC339975, PKP1, C1orf53, LHX9, RBFOX1, LINC00862,
MTCL2, MDM4, LAD1, DDC, GDF10, LINC00303, SOX13, PTPN7, GPR37L1, ARL8A, GOLT1A, ETNK2, KISS1, REN, SIPA1L3, WDFY4, PSG1, PSG10P, PHLDA3, PTPRC, F13B, UBE2T, PTPRVP, TNNT2, LGR6,
ATP6V1G3, TTI1, MYBPH, PIK3C2B, GDF2, TNNI1, LOC100287792, TLDC2, PPFIA4, PSG7, PSG6, MIR5191, TMEM81, RBBP5, RPS10P7, LOC100289650, RPRD1B, TMCC2, TGM2, BPI, SNORA71A, SNORA60, SNORA71C, SNORA71D, SNHG11,
SNORA71B, SNHG17, SNORA71E, RALGAPB, DSTYK, MROH8, LRRN2, VSTM2L, LINC00489, SAMHD1, DIAPH2, SHISA4, CNTN2, RNPEP, PPP1R12B, CRB1, NR5A2, KIAA1755, CFHR5, LEMD1-AS1, CDK18, LOC284578, NUAK2, SLC45A3, ELK4,
SLC60A1, NUCKS1, LOC100631378, PSG11, RPN2, BLCAP, NNAT, GHRH, MANBAL, CTNNBL1, ZNF488, ELF3, SHLD2P3, PSG2, LOC284581, RAB29, SLC41A1, TIMM17A, MIR1231, IPO9, MIR135B, KLHDC8A, NEK7, MIR4735, SRC,
SLC26A9, PM20D1, CTSLP2, CNTNAP2, DENND1B, LEMD1, LBP
